salmonella
Homo sapiens, Harmonizome dataset GeneRIF Biological Term Annotations

Set type: biological term
Association: gene-biological term associations from literature-supported statements describing functions of genes
Measurement: association by literature curation

Genes (68):
CALCOCO2, IL6, MIRLET7A1, CXCL8, CYTH2, NOD2, APIP, LGALS8, SRC, ACTR3, IL23A, AKT1, LILRB4, EZR, RHOA, CAV1, SNX3, IFNG, RALA, FBXO22, DNAJB11, CASP1, CFTR, PF4, HOOK3,
DEFA5, TLR5, PKN1, SUGT1, CDC42, UCHL1, IL10, IL2, FNBP1L, PHB1, ACTR2, TNF, CFH, TNFSF14, CCL22, CCL28, ACTG1, SQSTM1, MYO1C, MIR128-1, SKP1, MAP1LC3C, RAC1, IDO1, S100A10,
OPTN, DEFB4A, FXN, IFNGR1, ANXA2, ABCC2, PIK3CG, LILRB2, NOD1, AHNAK, SCAMP3, KAT5, PTGS2, UBE2L3, CCL25, IQGAP1, WIPI2, RIGI
